Organism: Danio rerio
Source: Alliance of Genome Resources disease annotations
Evidence codes: IEA electronic annotation

Associated genes (2):
- tnnc2.1 (troponin C2, fast skeletal type, tandem duplicate 1): implicated via orthology, IEA based on TNNC2 (Hsa)
- tnnc2.2 (troponin C2, fast skeletal type, tandem duplicate 2): implicated via orthology, IEA based on TNNC2 (Hsa)

Disease: congenital myopathy 15
A congenital myopathy that is characterized by symptom onset soon after birth and that has material basis in heterozygous mutation in the TNNC2 gene on chromosome 20q13. Affected infants are hypotonic and have severe respiratory insufficiency and feeding problems, sometimes requiring mechanical ventilation or tube feeding.
Identifier: DOID:0081347
Synonyms: CMYO15; CMYP15; MYONRI; MYOPATHY, CONGENITAL, WITH NEONATAL RESPIRATORY INSUFFICIENCY
Parent terms: is a autosomal dominant disease; is a congenital myopathy; is a neonatal respiratory failure
